Gene list: Penile hypospadias
Species: Homo sapiens
Database: Enrichr library DisGeNET
Set type: genes associated with a disease
Resource: https://www.disgenet.org

Genes (179):
PEX11B, AR, HOXD13, WDR35, GSTM1, ESCO2, CUL4B, BNC2, PEX1, PEX13, WASHC5, GRIP1, FBXL4, BCOR, RPL10, PEX14, UBR1, FIG4, POR, HSD17B3, PITX2, PEX3, ARSD, WTIP, MYBPH,
CYP11A1, MAMLD1, CYB5A, H19, PEX16, CYP19A1, GPC4, VAC14, EYA1, SHH, LETM1, UBA1, ORC6, WT1, PEX26, HOXB6, LHCGR, DCHS1, TTC8, MAP3K1, ATR, PEX6, FGFR2, SPECC1L, EVC,
MED25, CD44, SOX9, HOXA13, GSTT1, HDAC8, SRD5A2, PCNT, DNAJC19, MED12, KMT2A, LIG4, WWOX, DMRT3, PAX6, CILK1, RERE, ATRX, WNT4, EFNB1, FGFR1, NSD2, SMC3, FAT4, FRAS1,
MCTP2, PEX2, TFAP2A, EHMT1, SRY, FLNA, SCARB1, ARNT2, ESR2, IGF2, STAR, DGKK, MMP11, ZMPSTE24, KLF6, CDC45, NR5A1, PTDSS1, FGF10, ATF3, ARID1B, FKBP4, POLA1, PRKAR1A, RBBP8,
NOTCH2, BMP7, TP63, ZFPM2, CUL7, TMEM70, CYP17A1, PTPN11, MKKS, EVC2, SAMD9, NIPBL, NR0B1, FREM2, DOCK11, PIEZO2, GPC3, PIP, EPG5, GATA4, PEX19, SSR4, MID1, ATPAF2, HSD17B13,
SMC1A, CYP21A2, HCCS, DACT1, CREBBP, NELFA, CYP1A1, GLI1, SETBP1, BUB1B, LMNA, B3GLCT, HSD3B2, PQBP1, NAA10, CDKN1C, CDCA7, RPL35A, PEX10, NSUN2, CHRNG, EP300, SIN3A, TBX22, PEX12,
ARX, RNF128, DKC1, ESR1, TAPT1, SOX2, HSD17B7, ARCN1, DYNC2LI1, GGN, WIF1, MSH4, SIX6, SETD5, AMH, ZFY, PDE4D, AKR1C3, SALL1, MECP2, MAPRE2, VAMP7, PEX5, HNF1B, WNT7A,
FGF8, DHCR7, RAD21, RSPO1
